Organism: Homo sapiens
Source: ChEA3 tissue library, muscle
Content: genes co-expressed with the factor in samples of this tissue

Co-expressed genes (300):
AKAP9, CEP350, CENPC, ANKRD12, N4BP2L2, ZNF782, ASH1L, VPS13C, KMT2C, UBN2, SCAF8, VPS13A, HELZ, ZNF808, MED13, ZNF638, APC, KANSL1L, RALGAPA1, CCDC66, ZBTB20, ROCK2, ELK4, BAZ2B, BRD10,
RIF1, DMD, GPATCH2L, ZNF595, PCM1, EPC1, ATF7IP, BRWD1, SETD2, BLTP1, ANKAR, LNPEP, INO80D, CHD9, NHLRC2, PPP6R3, ZNF91, ATAD2B, ZNF573, HOOK3, ATG2B, LCOR, PHIP, LTN1, USP34,
ZNF407, PHC3, C6orf163, SENP6, ZNF141, RC3H1, MYO9A, ZNF615, USF3, RP11-1023L17.1, TAS2R30, ZNF680, NAA25, NCOR1, ZNF594, UBE3A, GAPVD1, ZC3H6, BIRC6, HYCC2, PIAS2, ICE2, BCLAF3, TRIM13, DIAPH2,
RP11-213G2.3, TNRC6B, SMG1P5, TRIP11, TUT4, BPTF, SLC60A2, PCF11, ABCA5, ZNF780B, MDN1, TMEM14EP, ESCO1, ZNF507, PTPRQ, CEP85L, USP24, VPS13D, ZNF253, ZNF44, MDM4, RICTOR, ZNF283, ATP8A2P2, KRIT1,
SP4, FNIP1, SCAF11, TDRD3, NRDE2, KLHL24, SPPL2A, ZFX, ZNF264, MKLN1, AHCTF1, ZNF543, MIGA1, ZNF791, HERC1, TCP11L2, PCDHGA8, HECTD1, RTTN, ELF2, ANKHD1, PRKAA2, MBNL1, ADAM20, YTHDC2,
RANBP2, VPS8, ARL17B, GOLGA4, ATRX, CPLANE1, USP15, CTD-2540L5.9, XRN1, TTC21B, ZNF644, CDKAL1, NFIA, MLH3, MED13L, NBEAL1, HIPK3, ZNF17, CH17-472G23.4, ZNF708, FANCM, PLEKHM3, MTR, ARFGEF1, ERBIN,
RSBN1L, DOP1A, ANKRD26, CRLF3, BMS1P1, WDR7, RP11-18B3.2, PZP, GDAP2, PCDHGB8P, ZNF510, ZNF790, ZNF280D, MAP3K2, CLASP1, ZNF33A, ZBTB37, MORC3, TSPYL6, ZNF100, UBR5, TNKS2, PHF3, RFX7, USP45,
USP47, GCFC2, FANCC, ZNF814, CSPP1, ABCA10, IKZF2, SNX13, ANKRD36, RAB11FIP1P1, SYNE1, ZNF138, ZRANB3, BDP1, LRIG2, RP11-274B21.1, DPH6, CRYBG3, MGA, ERCC6L2, VCPIP1, CAMSAP2, DMXL1, CMYA5, ZNF234,
CNOT4, ZNF248, PKD2L2, MARCHF6, PTPN4, KANSL1, KAT6A, ALMS1, ZNF236, FGD4, DDI2, CEP95, TTN, NIPBL, ZNF546, METTL25, RORA, ARID1B, LATS1, FILIP1L, ZNF776, LIFR, ZFP30, ZNF577, ATP8A1,
ZNF440, ZBED6, NEB, PURA, MTREX, TMEM131, TAS2R64P, TATDN2P3, SHPRH, AC096949.1, SANBR, ZNF233, CWF19L2, UBR2, NAA16, JAK2, RAPGEF6, LONP2, ASXL2, HMBOX1, ICE1, CLASP2, MFSD1P1, AC006994.1, DDX18P5,
RBM41, DICER1, NOL9, TAF1, ZNF552, ABCC9, ATOSA, SMAD4, ZNF548, MTPAP, GREB1L, ZNF484, CLK4, PYGO1, LRRC37A3, NUDT13, ZNF101P2, ZBTB35, GPR18, GIGYF2, SOX6, TET2, RRP8, CACUL1, PCDHGB9P,
MSL2, RP11-775J23.2, SPG11, SAMD8, SMG1P1, ZNF235, FBXW7, TNRC6A, ANKRD36C, CARF, RBM15, DENND4C, BRAF, TULP4, MPV17L, ZNF398, ANKRD17, ARIH1, WDR33, ZNF586, SUGT1, THAP6, KCNRG, NPM1P8, RP11-454F8.2

Transcription factor: ZNF721 (zinc finger protein 721)
